Set: PMC6787028-41467 2019 12518 MOESM10 ESM.xlsx-Erythroid Gene Sets-CD34-BFU UP
Species: Homo sapiens
Database: Enrichr library Rummagene signatures
Study: PMC6787028
Set type: gene sets mined from supplementary tables of open-access papers
Resource: https://rummagene.com/

Labelled up (328):
AARS1, ACTL6A, ALAS1, ALDH1B1, ALKBH4, ALOX5AP, ANK1, ANKRD27, ANKS1B, ANPEP, API5, APOBEC3B, APOBEC3D, APOBEC3F, APOBEC3G, APOBEC3H, APOE, ARPC1A, ASNS, ASS1, ATAD2, ATP6V0E1, ATP6V1D, AUNIP, AURKA,
AURKB, BACE2, BATF, BBIP1, BIRC5, BLOC1S3, BUB1, BUB1B, CAPZA1, CARS1, CBS, CBY1, CCDC127, CCDC51, CCNA2, CCNB1, CCNB2, CCNF, CDC20, CDC25A, CDC7, CDCA3, CDCA5, CDCA8, CDK1,
CDK2AP2, CDKN3, CEBPA, CEBPD, CENPA, CENPF, CENPW, CEP55, CETN3, CHAC1, CHAF1A, CHCHD1, CHCHD4, CHERP, CHST12, CHST14, CISD1, CISH, CKAP5, CMSS1, COA3, COA5, COQ3, COX17, CRYZ,
CSE1L, CSTF2, CTCF, CYP51A1, DARS2, DBP, DDX23, DEPDC1B, DHRS3, DHRS7B, DLC1, DOHH, DSN1, DYNLL1, EED, EIF5B, ELOVL6, ELP4, EPX, ERGIC2, ESRRA, EXO1, EXOSC3, FADD, FAHD1,
FAM110A, FAM171A1, FAM50B, FAM89A, FBXO4, FEN1, FOXM1, FUCA1, GAL, GART, GFI1, GGCX, GINS3, GLRX2, GMPR, GON7, GPN3, GYPA, GYPB, GYPE, H2AX, HAUS8, HBB, HBD, HDC,
HES6, HJURP, HMGB2, HPDL, HS6ST1, HSPA1A, HSPA1B, IDH1, IGF2BP1, IGFBP2, IKBIP, IMP3, IPO8, IWS1, KCNE3, KIF11, KIF20A, KIF2C, KIFC1, KIT, KLF1, KNSTRN, LCORL, LENG1, LEO1,
LPCAT1, LPCAT4, LPXN, LRR1, LXN, LYSET, MAGOHB, MAT2A, MCU, MED18, MED8, MESD, METTL13, METTL18, MGST2, MINPP1, MITD1, MIX23, MKI67, MKKS, MLEC, MLLT1, MND1, MPHOSPH10, MRFAP1,
MRFAP1L1, MRM2, MRPL17, MRPL18, MRPL27, MRPL34, MRPL35, MRPL39, MRPL57, MRPS28, MRPS6, MTLN, MTRES1, MYH10, NARS1, NCAPG, NCBP1, NCOA5, NDC1, NDC80, NEK2, NFE2, NIF3L1, NOG, NR2F6,
NUF2, NUP50, ORC6, OXSM, PAFAH1B1, PAGR1, PANK2, PCNA, PDF, PET117, PEX11B, PHGDH, PIGC, PIM1, PKMYT1, PLD6, PLK1, PMP22, POP7, PPCS, PPIL1, PPME1, PPP1R8, PRC1, PRG2,
PSAT1, PSMG1, PSRC1, PTRH2, PTTG1, PTTG2, PTTG3P, PUM3, PYGO2, RAB10, RACGAP1, RAD51, RAD54L, REEP4, RFC4, RHNO1, RIDA, RIOX1, RMI2, RNASE2, RNASE3, RNF185, RNF34, RPP25, RRM2,
RRP8, RRS1, S100A11, SAC3D1, SAPCD2, SAYSD1, SCAF4, SCD, SDHAF1, SELPLG, SHMT1, SKA1, SKA2, SKA3, SLC16A1, SLC16A3, SLC1A5, SLC25A17, SLC27A2, SLC39A11, SLC40A1, SLC43A3, SLC45A3, SLC71A2, SMC4,
SNRNP40, SOCS1, SPAG5, SPC25, STIP1, SURF6, TASL, TBK1, TEFM, THAP7, THOC1, THOC3, THRAP3, TIMM21, TIMM29, TIPE2, TMEM177, TMEM186, TMEM203, TMEM223, TMEM41B, TMEM60, TMEM97, TOP1, TOP2A,
TOR4A, TP53RK, TPX2, TRIB3, TRIM21, TRIP13, TRNT1, TSFM, TTC4, TTK, TXNDC15, UBE2C, UBE2T, UHRF1, VKORC1L1, VPS26A, VRK1, VTA1, WARS1, WDR75, WDR89, WNT5B, YIPF4, ZC3HC1, ZFYVE21,
ZNF638, ZNHIT2, ZWINT
